# ciliary tip

Organism: Gallus gallus
Source: Gene Ontology annotations
Aspect: cellular component
Evidence codes: IEA electronic annotation

Part of the cilium where the axoneme ends. The ciliary tip has been implicated in ciliary assembly and disassembly, as well as signal transduction.

Genes annotated directly (3):
- IFTAP (intraflagellar transport associated protein): is active in, IEA
- STK36 (serine/threonine kinase 36): is active in, IEA
- ULK4 (unc-51 like kinase 4): is active in, IEA

Genes annotated directly: located in, IEA (12):
GLI1, NPHP3, ICK, KIF7, IFT88, LCA5, GRIN2B, SLAIN2, TUBB3, TUBB1, CFAP221, TRAF3IP1

Identifier: GO:0097542
Synonyms: cilial tip; cilium tip; flagellar tip; flagellum tip
Parent terms: is a cellular anatomical structure; part of cilium
